# P450-containing electron transport chain

Organism: Candida dubliniensis CD36
Source: Gene Ontology annotations
Aspect: biological process
Evidence codes: IEA electronic annotation

A electron transport chain in which one or more electron carriers operate to transfer electrons from donors to a cytochrome P450 protein or domain. Electron carriers operating in this chain include FAD-containing flavoproteins or domains, FMN domains, ferredoxins and cytochrome b5. The reduced cytochrome P450 functions as the terminal oxidase and participates in a wide range of biochemical pathways.

Genes annotated directly (1):
- YAH1 (adrenodoxin): acts upstream of or within, IEA

Identifier: GO:0140647
Parent terms: is a electron transport chain
